Structure: antennal anlage in statu nascendi
Species: Drosophila melanogaster
Database: Alliance of Genome Resources curated wild-type expression
Description: Anlage in statu nascendi that will give rise to the antennal anlage.
Identifier: FBbt:00015252
Parent terms: is a anlage in statu nascendi; part of anterior ectoderm anlage

Genes expressed here (223):
- 18w: (embryonic stage 5, RNA in situ); (embryonic stage 6, RNA in situ); 1 more
- Alh: (embryonic stage 4, RNA in situ); (embryonic stage 5, RNA in situ); 1 more
- Ama: (embryonic stage 4, RNA in situ); (embryonic stage 6, RNA in situ); 1 more
- Ance: (embryonic stage 4, RNA in situ); (embryonic stage 5, RNA in situ); 1 more
- aos: (embryonic stage 6, RNA in situ); (embryonic stage 4, RNA in situ); 1 more
- apt: (embryonic stage 4, RNA in situ); (embryonic stage 5, RNA in situ); 1 more
- ASPP: (embryonic stage 6, RNA in situ); (embryonic stage 5, RNA in situ); 1 more
- Atet: (embryonic stage 4, RNA in situ); (embryonic stage 6, RNA in situ); 1 more
- Atg18a: (embryonic stage 5, RNA in situ); (embryonic stage 4, RNA in situ); 1 more
- Awh (Arrowhead): (embryonic stage 6, RNA in situ); (embryonic stage 4, RNA in situ); 1 more
- bbg: (embryonic stage 5, RNA in situ); (embryonic stage 4, RNA in situ); 1 more
- Bili: (embryonic stage 4, RNA in situ); (embryonic stage 6, RNA in situ); 1 more
- Blimp-1: (embryonic stage 4, RNA in situ); (embryonic stage 6, RNA in situ); 1 more
- bmm: (embryonic stage 5, RNA in situ); (embryonic stage 4, RNA in situ); 1 more
- bnb: (embryonic stage 4, RNA in situ); (embryonic stage 5, RNA in situ); 1 more
- BNIP3: (embryonic stage 6, RNA in situ); (embryonic stage 4, RNA in situ); 1 more
- bowl: (embryonic stage 5, RNA in situ); (embryonic stage 6, RNA in situ); 1 more
- brat: (embryonic stage 5, RNA in situ); (embryonic stage 6, RNA in situ); 1 more
- brv2: (embryonic stage 4, RNA in situ); (embryonic stage 5, RNA in situ); 1 more
- brwl: (embryonic stage 5, RNA in situ); (embryonic stage 6, RNA in situ); 1 more
- btd: (embryonic stage 6, RNA in situ); (embryonic stage 5, RNA in situ); 1 more
- btn: (embryonic stage 5, RNA in situ); (embryonic stage 6, RNA in situ); 1 more
- bwa: (embryonic stage 5, RNA in situ); (embryonic stage 4, RNA in situ); 1 more
- Cad74A (Cadherin 74A): (embryonic stage 4, RNA in situ); (embryonic stage 5, RNA in situ); 1 more
- Calx: (embryonic stage 4, RNA in situ); (embryonic stage 6, RNA in situ); 1 more
- Cdk7: (embryonic stage 5, RNA in situ); (embryonic stage 4, RNA in situ); 1 more
- CenB1A: (embryonic stage 4, RNA in situ); (embryonic stage 6, RNA in situ); 1 more
- CenG1A: (embryonic stage 5, RNA in situ); (embryonic stage 4, RNA in situ); 1 more
- CG10479: (embryonic stage 5, RNA in situ); (embryonic stage 6, RNA in situ); 1 more
- CG10939: (embryonic stage 6, RNA in situ); (embryonic stage 4, RNA in situ); 1 more
- CG10979: (embryonic stage 4, RNA in situ); (embryonic stage 5, RNA in situ); 1 more
- CG12708: (embryonic stage 6, RNA in situ); (embryonic stage 5, RNA in situ); 1 more
- CG13894 (uncharacterized protein): (embryonic stage 6, RNA in situ); (embryonic stage 5, RNA in situ); 1 more
- CG14427: (embryonic stage 4, RNA in situ); (embryonic stage 6, RNA in situ); 1 more
- CG14711: (embryonic stage 5, RNA in situ); (embryonic stage 4, RNA in situ); 1 more
- CG15696 (uncharacterized protein): (embryonic stage 5, RNA in situ); (embryonic stage 4, RNA in situ); 1 more
- CG1663 (uncharacterized protein): (embryonic stage 5, RNA in situ); (embryonic stage 6, RNA in situ); 1 more
- CG17724: (embryonic stage 5, RNA in situ); (embryonic stage 4, RNA in situ); 1 more
- CG17786: (embryonic stage 6, RNA in situ); (embryonic stage 4, RNA in situ); 1 more
- CG2915: (embryonic stage 6, RNA in situ); (embryonic stage 5, RNA in situ); 1 more
- CG30431: (embryonic stage 4, RNA in situ); (embryonic stage 6, RNA in situ); 1 more
- CG3097: (embryonic stage 4, RNA in situ); (embryonic stage 6, RNA in situ); 1 more
- CG32982: (embryonic stage 4, RNA in situ); (embryonic stage 5, RNA in situ); 1 more
- CG3764 (uncharacterized protein): (embryonic stage 5, RNA in situ); (embryonic stage 4, RNA in situ); 1 more
- CG42342: (embryonic stage 5, RNA in situ); (embryonic stage 6, RNA in situ); 1 more
- CG43394: (embryonic stage 6, RNA in situ); (embryonic stage 4, RNA in situ); 1 more
- CG5346: (embryonic stage 4, RNA in situ); (embryonic stage 6, RNA in situ); 1 more
- CG5532: (embryonic stage 6, RNA in situ); (embryonic stage 4, RNA in situ); 1 more
- CG7182: (embryonic stage 5, RNA in situ); (embryonic stage 4, RNA in situ); 1 more
- CG7800 (uncharacterized protein): (embryonic stage 4, RNA in situ); (embryonic stage 5, RNA in situ); 1 more
- CG8654: (embryonic stage 5, RNA in situ); (embryonic stage 6, RNA in situ); 1 more
- CG9514 (uncharacterized protein): (embryonic stage 5, RNA in situ); (embryonic stage 4, RNA in situ); 1 more
- chn: (embryonic stage 5, RNA in situ); (embryonic stage 6, RNA in situ); 1 more
- chrb: (embryonic stage 6, RNA in situ); (embryonic stage 5, RNA in situ); 1 more
- ci: (embryonic stage 6, RNA in situ); (embryonic stage 4, RNA in situ); 1 more
- comm: (embryonic stage 6, RNA in situ); (embryonic stage 4, RNA in situ); 1 more
- comm2: (embryonic stage 4, RNA in situ); (embryonic stage 6, RNA in situ); 1 more
- Coop: (embryonic stage 6, RNA in situ); (embryonic stage 4, RNA in situ); 1 more
- corto: (embryonic stage 4, RNA in situ); (embryonic stage 5, RNA in situ); 1 more
- CycE: (embryonic stage 4, RNA in situ); (embryonic stage 5, RNA in situ); 1 more
- Cyp6d5: (embryonic stage 5, RNA in situ); (embryonic stage 6, RNA in situ); 1 more
- Cyt-b5 (Cytochrome b5): (embryonic stage 4, RNA in situ); (embryonic stage 6, RNA in situ); 1 more
- D: (embryonic stage 6, RNA in situ); (embryonic stage 4, RNA in situ); 1 more
- D2hgdh: (embryonic stage 4, RNA in situ); (embryonic stage 6, RNA in situ); 1 more
- dan: (embryonic stage 5, RNA in situ); (embryonic stage 6, RNA in situ); 1 more
- danr: (embryonic stage 6, RNA in situ); (embryonic stage 4, RNA in situ); 1 more
- DAT: (embryonic stage 4, RNA in situ); (embryonic stage 5, RNA in situ); 1 more
- dbo: (embryonic stage 4, RNA in situ); (embryonic stage 6, RNA in situ); 1 more
- Delta: (embryonic stage 4, RNA in situ); (embryonic stage 6, RNA in situ); 1 more
- Dll: (embryonic stage 5, RNA in situ); (embryonic stage 4, RNA in situ); 1 more
- dlp: (embryonic stage 6, RNA in situ); (embryonic stage 4, RNA in situ); 1 more
- DnaJ-1: (embryonic stage 6, RNA in situ); (embryonic stage 4, RNA in situ); 1 more
- Doc1: (embryonic stage 5, RNA in situ); (embryonic stage 4, RNA in situ); 1 more
- Doc2: (embryonic stage 5, RNA in situ); (embryonic stage 4, RNA in situ); 1 more
- Doc3: (embryonic stage 6, RNA in situ); (embryonic stage 5, RNA in situ); 1 more
- Dr: (embryonic stage 4, RNA in situ); (embryonic stage 6, RNA in situ); 1 more
- drl: (embryonic stage 6, RNA in situ); (embryonic stage 5, RNA in situ); 1 more
- drongo: (embryonic stage 6, RNA in situ); (embryonic stage 4, RNA in situ); 1 more
- Dus2: (embryonic stage 6, RNA in situ); (embryonic stage 5, RNA in situ); 1 more
- E(spl)m5-HLH: (embryonic stage 5, RNA in situ); (embryonic stage 6, RNA in situ); 1 more
- E2f1: (embryonic stage 6, RNA in situ); (embryonic stage 5, RNA in situ); 1 more
- E5: (embryonic stage 4, RNA in situ); (embryonic stage 6, RNA in situ); 1 more
- Ect3: (embryonic stage 4, RNA in situ); (embryonic stage 5, RNA in situ); 1 more
- Egfr: (embryonic stage 6, RNA in situ); (embryonic stage 4, RNA in situ); 1 more
- egr: (embryonic stage 5, RNA in situ); (embryonic stage 6, RNA in situ); 1 more
- Elba1: (embryonic stage 4, RNA in situ); (embryonic stage 6, RNA in situ); 1 more
- Elba2: (embryonic stage 5, RNA in situ); (embryonic stage 6, RNA in situ); 1 more
- EloA: (embryonic stage 4, RNA in situ); (embryonic stage 6, RNA in situ); 1 more
- ems: (embryonic stage 5, RNA in situ); (embryonic stage 6, RNA in situ); 1 more
- erm: (embryonic stage 6, RNA in situ); (embryonic stage 4, RNA in situ); 1 more
- esg: (embryonic stage 4, RNA in situ); (embryonic stage 5, RNA in situ); 1 more
- exex: (embryonic stage 4, RNA in situ); (embryonic stage 5, RNA in situ); 1 more
- eya: (embryonic stage 6, RNA in situ); (embryonic stage 4, RNA in situ); 1 more
- fd102C: (embryonic stage 6, RNA in situ); (embryonic stage 4, RNA in situ); 1 more
- fd19B (forkhead domain 19B): (embryonic stage 4, RNA in situ); (embryonic stage 5, RNA in situ); 1 more
- fj: (embryonic stage 4, RNA in situ); (embryonic stage 6, RNA in situ); 1 more
- Gasp: (embryonic stage 6, RNA in situ); (embryonic stage 5, RNA in situ); 1 more
- Gbs-70E: (embryonic stage 6, RNA in situ); (embryonic stage 5, RNA in situ); 1 more
- Gpo1 (Glycerophosphate oxidase 1): (embryonic stage 5, RNA in situ); (embryonic stage 6, RNA in situ); 1 more
- grh: (embryonic stage 5, RNA in situ); (embryonic stage 6, RNA in situ); 1 more
- grim: (embryonic stage 5, RNA in situ); (embryonic stage 6, RNA in situ); 1 more
- grn: (embryonic stage 6, RNA in situ); (embryonic stage 4, RNA in situ); 1 more
- gsb: (embryonic stage 4, RNA in situ); (embryonic stage 5, RNA in situ); 1 more
- gt: (embryonic stage 4, RNA in situ); (embryonic stage 6, RNA in situ); 1 more
- gukh: (embryonic stage 6, RNA in situ); (embryonic stage 4, RNA in situ); 1 more
- Hacl: (embryonic stage 4, RNA in situ); (embryonic stage 6, RNA in situ); 1 more
- halo: (embryonic stage 5, RNA in situ); (embryonic stage 4, RNA in situ); 1 more
- hb: (embryonic stage 4, RNA in situ); (embryonic stage 6, RNA in situ); 1 more
- hbn: (embryonic stage 4, RNA in situ); (embryonic stage 5, RNA in situ); 1 more
- HGTX: (embryonic stage 4, RNA in situ); (embryonic stage 5, RNA in situ); 1 more
- hkb: (embryonic stage 6, RNA in situ); (embryonic stage 5, RNA in situ); 1 more
- Hmx: (embryonic stage 6, RNA in situ); (embryonic stage 5, RNA in situ); 1 more
- Hsp83: (embryonic stage 4, RNA in situ); (embryonic stage 6, RNA in situ); 1 more
- htl (heartless): (embryonic stage 6, RNA in situ); (embryonic stage 4, RNA in situ); 1 more
- Ilp4: (embryonic stage 6, RNA in situ); (embryonic stage 5, RNA in situ); 1 more
- ind: (embryonic stage 5, RNA in situ); (embryonic stage 4, RNA in situ); 1 more
- insc: (embryonic stage 4, RNA in situ); (embryonic stage 6, RNA in situ); 1 more
- Invadolysin (invadolysin): (embryonic stage 5, RNA in situ); (embryonic stage 6, RNA in situ); 1 more
- jing (jing): (embryonic stage 5, RNA in situ); (embryonic stage 4, RNA in situ); 1 more
- kek5: (embryonic stage 4, RNA in situ); (embryonic stage 5, RNA in situ); 1 more
- kel: (embryonic stage 4, RNA in situ); (embryonic stage 5, RNA in situ); 1 more
- knrl: (embryonic stage 4, RNA in situ); (embryonic stage 5, RNA in situ); 1 more
- Kr: (embryonic stage 6, RNA in situ); (embryonic stage 5, RNA in situ); 1 more
- L: (embryonic stage 4, RNA in situ); (embryonic stage 5, RNA in situ); 1 more
- l(1)sc: (embryonic stage 5, RNA in situ); (embryonic stage 6, RNA in situ); 1 more
- Lac: (embryonic stage 5, RNA in situ); (embryonic stage 6, RNA in situ); 1 more
- link: (embryonic stage 5, RNA in situ); (embryonic stage 6, RNA in situ); 1 more
- LManII (Lysosomal alpha-mannosidase II): (embryonic stage 6, RNA in situ); (embryonic stage 5, RNA in situ); 1 more
- Lmx1a: (embryonic stage 6, RNA in situ); (embryonic stage 4, RNA in situ); 1 more
- lok: (embryonic stage 5, RNA in situ); (embryonic stage 6, RNA in situ); 1 more
- lov: (embryonic stage 4, RNA in situ); (embryonic stage 5, RNA in situ); 1 more
- Lrch: (embryonic stage 5, RNA in situ); (embryonic stage 4, RNA in situ); 1 more
- Lrt: (embryonic stage 6, RNA in situ); (embryonic stage 5, RNA in situ); 1 more
- MESR3: (embryonic stage 5, RNA in situ); (embryonic stage 6, RNA in situ); 1 more
- mfas: (embryonic stage 6, RNA in situ); (embryonic stage 5, RNA in situ); 1 more
- mid: (embryonic stage 6, RNA in situ); (embryonic stage 5, RNA in situ); 1 more
- milt: (embryonic stage 4, RNA in situ); (embryonic stage 5, RNA in situ); 1 more
- mira: (embryonic stage 6, RNA in situ); (embryonic stage 5, RNA in situ); 1 more
- Mitf: (embryonic stage 6, RNA in situ); (embryonic stage 4, RNA in situ); 1 more
- msps: (embryonic stage 5, RNA in situ); (embryonic stage 4, RNA in situ); 1 more
- MsrA: (embryonic stage 6, RNA in situ); (embryonic stage 5, RNA in situ); 1 more
- Mvd (Mevalonate diphosphate decarboxylase): (embryonic stage 4, RNA in situ); (embryonic stage 5, RNA in situ); 1 more
- Myc: (embryonic stage 6, RNA in situ); (embryonic stage 4, RNA in situ); 1 more
- Nak: (embryonic stage 5, RNA in situ); (embryonic stage 4, RNA in situ); 1 more
- Ndae1: (embryonic stage 6, RNA in situ); (embryonic stage 5, RNA in situ); 1 more
- Ndfip (Nedd4 family interacting protein): (embryonic stage 6, RNA in situ); (embryonic stage 5, RNA in situ); 1 more
- Nek2: (embryonic stage 6, RNA in situ); (embryonic stage 4, RNA in situ); 1 more
- Neu2: (embryonic stage 6, RNA in situ); (embryonic stage 4, RNA in situ); 1 more
- neur: (embryonic stage 5, RNA in situ); (embryonic stage 6, RNA in situ); 1 more
- Nin: (embryonic stage 5, RNA in situ); (embryonic stage 4, RNA in situ); 1 more
- noc: (embryonic stage 6, RNA in situ); (embryonic stage 5, RNA in situ); 1 more
- nod: (embryonic stage 5, RNA in situ); (embryonic stage 6, RNA in situ); 1 more
- nuf: (embryonic stage 5, RNA in situ); (embryonic stage 6, RNA in situ); 1 more
- numb: (embryonic stage 4, RNA in situ); (embryonic stage 6, RNA in situ); 1 more
- oc: (embryonic stage 5, RNA in situ); (embryonic stage 6, RNA in situ); 1 more
- Ocho: (embryonic stage 6, RNA in situ); (embryonic stage 5, RNA in situ); 1 more
- odd (odd skipped): (embryonic stage 4, RNA in situ); (embryonic stage 6, RNA in situ); 1 more
- Optix: (embryonic stage 5, RNA in situ); (embryonic stage 4, RNA in situ); 1 more
- p115: (embryonic stage 6, RNA in situ); (embryonic stage 5, RNA in situ); 1 more
- path: (embryonic stage 4, RNA in situ); (embryonic stage 5, RNA in situ); 1 more
- Pcl: (embryonic stage 5, RNA in situ); (embryonic stage 4, RNA in situ); 1 more
- pcs: (embryonic stage 5, RNA in situ); (embryonic stage 6, RNA in situ); 1 more
- pdm2: (embryonic stage 4, RNA in situ); (embryonic stage 5, RNA in situ); 1 more
- Pfrx: (embryonic stage 4, RNA in situ); (embryonic stage 6, RNA in situ); 1 more
- phyl: (embryonic stage 4, RNA in situ); (embryonic stage 6, RNA in situ); 1 more
- pnt: (embryonic stage 5, RNA in situ); (embryonic stage 4, RNA in situ); 1 more
- Ppa: (embryonic stage 6, RNA in situ); (embryonic stage 4, RNA in situ); 1 more
- pros: (embryonic stage 6, RNA in situ); (embryonic stage 5, RNA in situ); 1 more
- Ptr: (embryonic stage 6, RNA in situ); (embryonic stage 5, RNA in situ); 1 more
- Pvf3: (embryonic stage 6, RNA in situ); (embryonic stage 4, RNA in situ); 1 more
- pxb: (embryonic stage 4, RNA in situ); (embryonic stage 6, RNA in situ); 1 more
- Rac2 (Rac2): (embryonic stage 5, RNA in situ); (embryonic stage 4, RNA in situ); 1 more
- rad50: (embryonic stage 5, RNA in situ); (embryonic stage 4, RNA in situ); 1 more
- RalGPS: (embryonic stage 5, RNA in situ); (embryonic stage 6, RNA in situ); 1 more
- rau: (embryonic stage 6, RNA in situ); (embryonic stage 4, RNA in situ); 1 more
- rdx: (embryonic stage 4, RNA in situ); (embryonic stage 6, RNA in situ); 1 more
- retn: (embryonic stage 5, RNA in situ); (embryonic stage 4, RNA in situ); 1 more
- rho: (embryonic stage 6, RNA in situ); (embryonic stage 5, RNA in situ); 1 more
- RhoGEF3: (embryonic stage 5, RNA in situ); (embryonic stage 6, RNA in situ); 1 more
- rst (roughest): (embryonic stage 5, RNA in situ); (embryonic stage 4, RNA in situ); 1 more
- run (runt): (embryonic stage 5, RNA in situ); (embryonic stage 4, RNA in situ); 1 more
- Rx: (embryonic stage 4, RNA in situ); (embryonic stage 5, RNA in situ); 1 more
- S: (embryonic stage 4, RNA in situ); (embryonic stage 6, RNA in situ); 1 more
- sala: (embryonic stage 5, RNA in situ); (embryonic stage 6, RNA in situ); 1 more
- salm: (embryonic stage 5, RNA in situ); (embryonic stage 4, RNA in situ); 1 more
- scw: (embryonic stage 6, RNA in situ); (embryonic stage 5, RNA in situ); 1 more
- Sec22: (embryonic stage 4, RNA in situ); (embryonic stage 6, RNA in situ); 1 more
- Sec61beta: (embryonic stage 4, RNA in situ); (embryonic stage 6, RNA in situ); 1 more
- seq: (embryonic stage 6, RNA in situ); (embryonic stage 4, RNA in situ); 1 more
- shg: (embryonic stage 5, RNA in situ); (embryonic stage 4, RNA in situ); 1 more
- shn: (embryonic stage 5, RNA in situ); (embryonic stage 4, RNA in situ); 1 more
- Shrm: (embryonic stage 4, RNA in situ); (embryonic stage 6, RNA in situ); 1 more
- Sirt4: (embryonic stage 4, RNA in situ); (embryonic stage 6, RNA in situ); 1 more
- Six4: (embryonic stage 4, RNA in situ); (embryonic stage 5, RNA in situ); 1 more
- siz: (embryonic stage 5, RNA in situ); (embryonic stage 4, RNA in situ); 1 more
- sktl: (embryonic stage 5, RNA in situ); (embryonic stage 4, RNA in situ); 1 more
- Slimp: (embryonic stage 6, RNA in situ); (embryonic stage 5, RNA in situ); 1 more
- slp1: (embryonic stage 6, RNA in situ); (embryonic stage 5, RNA in situ); 1 more
- slp2: (embryonic stage 6, RNA in situ); (embryonic stage 4, RNA in situ); 1 more
- smo: (embryonic stage 6, RNA in situ); (embryonic stage 4, RNA in situ); 1 more
- SoxN: (embryonic stage 6, RNA in situ); (embryonic stage 4, RNA in situ); 1 more
- Su(H): (embryonic stage 5, RNA in situ); (embryonic stage 4, RNA in situ); 1 more
- Svil: (embryonic stage 5, RNA in situ); (embryonic stage 6, RNA in situ); 1 more
- tap: (embryonic stage 4, RNA in situ); (embryonic stage 6, RNA in situ); 1 more
- TfIIFalpha: (embryonic stage 5, RNA in situ); (embryonic stage 4, RNA in situ); 1 more
- Thor: (embryonic stage 5, RNA in situ); (embryonic stage 6, RNA in situ); 1 more
- tkv: (embryonic stage 5, RNA in situ); (embryonic stage 6, RNA in situ); 1 more
- tll: (embryonic stage 4, RNA in situ); (embryonic stage 5, RNA in situ); 1 more
- tmod: (embryonic stage 4, RNA in situ); (embryonic stage 5, RNA in situ); 1 more
- toc: (embryonic stage 4, RNA in situ); (embryonic stage 6, RNA in situ); 1 more
- Toll-6: (embryonic stage 4, RNA in situ); (embryonic stage 6, RNA in situ); 1 more
- toy: (embryonic stage 5, RNA in situ); (embryonic stage 4, RNA in situ); 1 more
- Tre1: (embryonic stage 6, RNA in situ); (embryonic stage 4, RNA in situ); 1 more
- Trim9: (embryonic stage 6, RNA in situ); (embryonic stage 4, RNA in situ); 1 more
- Tsp: (embryonic stage 5, RNA in situ); (embryonic stage 4, RNA in situ); 1 more
- Ttd14: (embryonic stage 5, RNA in situ); (embryonic stage 4, RNA in situ); 1 more
- vls: (embryonic stage 4, RNA in situ); (embryonic stage 5, RNA in situ); 1 more
- vnd: (embryonic stage 4, RNA in situ); (embryonic stage 6, RNA in situ); 1 more
- wg (wingless): (embryonic stage 5, RNA in situ); (embryonic stage 6, RNA in situ); 1 more
- yellow-e3: (embryonic stage 4, RNA in situ); (embryonic stage 5, RNA in situ); 1 more
- zen: (embryonic stage 6, RNA in situ); (embryonic stage 4, RNA in situ); 1 more
- zfh2: (embryonic stage 4, RNA in situ); (embryonic stage 6, RNA in situ); 1 more
- ZnT63C: (embryonic stage 5, RNA in situ); (embryonic stage 4, RNA in situ); 1 more
